# medulla intrinsic neuron vGlutMinew1

Organism: Drosophila melanogaster
Source: Alliance of Genome Resources curated wild-type expression

Medulla intrinsic neuron which projects along one medulla column without forming many lateral branches until it reaches layers M8 and M9, where it arborizes extensively. It is a glutamatergic neuron (Raghu and Borst, 2011).

Genes expressed here (1):
- VGlut (Vesicular glutamate transporter): (adult stage, in situ reporter) PMID:21573163

Identifier: FBbt:00110094
Synonyms: medullary intrinsic neuron vGlutMinew1; vGlutMinew1
Parent terms: is a medulla intrinsic columnar neuron; is a adult glutamatergic neuron
